Organism: Homo sapiens
Source: Harmonizome dataset HMDB Metabolites of Enzymes
Set type: metabolite
Association: protein-metabolite associations by manual literature curation
Measurement: association by literature curation

Genes (30):
- APOC2 (apolipoprotein C2)
- CEL (carboxyl ester lipase)
- CES1 (carboxylesterase 1)
- CPT1A (carnitine palmitoyltransferase 1A)
- CPT1B (carnitine palmitoyltransferase 1B)
- CPT2 (carnitine palmitoyltransferase 2)
- DGAT1 (diacylglycerol O-acyltransferase 1)
- DGAT2 (diacylglycerol O-acyltransferase 2)
- GPAT3 (glycerol-3-phosphate acyltransferase 3)
- LIPA (lipase A, lysosomal acid type)
- LIPC (lipase C, hepatic type)
- LIPE (lipase E, hormone sensitive type)
- LIPF (lipase F, gastric type)
- LIPG (lipase G, endothelial type)
- LPL (lipoprotein lipase)
- MGLL (monoglyceride lipase)
- MOGAT1 (monoacylglycerol O-acyltransferase 1)
- MOGAT2 (monoacylglycerol O-acyltransferase 2)
- MOGAT3 (monoacylglycerol O-acyltransferase 3)
- MTTP (microsomal triglyceride transfer protein)
- P4HB (prolyl 4-hydroxylase subunit beta)
- PLB1 (phospholipase B1)
- PLIN4 (perilipin 4)
- PNLIP (pancreatic lipase)
- PNLIPRP1 (pancreatic lipase related protein 1)
- PNLIPRP2 (pancreatic lipase related protein 2 (gene/pseudogene))
- PNLIPRP3 (pancreatic lipase related protein 3)
- PNPLA2 (patatin like domain 2, triacylglycerol lipase)
- PNPLA3 (patatin like domain 3, 1-acylglycerol-3-phosphate O-acyltransferase)
- PNPLA4 (patatin like domain 4, phospholipase and triacylglycerol lipase)

Gene set: TG(18:1(9Z)/18:1(9Z)/20:0)[iso3]
Link: http://www.hmdb.ca/metabolites/HMDB05452
